familial hyperinsulinemic hypoglycemia 6
Mus musculus, Alliance of Genome Resources disease annotations

A hyperinsulinemic hypoglycemia characterized by autosomal dominant inheritance of excessive insulin secretion, asymptomatic hyperammonemia and episodes of hypoglycemia induced by fasting or protein rich meals that has material basis in mutation in the GLUD1 gene on chromosome 10q23.3.

Identifier: DOID:0070217
Synonyms: GLUD1-RELATED CONDITION; HHF6; HI/HA syndrome; hyperinsulinism-hyperammonemia syndrome
Parent terms: is a autosomal dominant disease; is a hyperinsulinemic hypoglycemia
Evidence codes: IEA electronic annotation

Associated genes (1):
- Glud1 (glutamate dehydrogenase 1): implicated via orthology, IEA based on GLUD1 (Hsa)
